Organism: Homo sapiens
Source: Gene Ontology annotations
Aspect: biological process
Evidence codes: IBA biological aspect of ancestor; ISS sequence or structural similarity

Genes annotated directly (2):
- NOP14 (NOP14 nucleolar protein): involved in, ISS
- UTP20 (UTP20 small subunit processome component): involved in, ISS PMID:17652137

Genes annotated directly: involved in, IBA (5):
NOP9, FCF1, NOC4L, ABT1, TBL3

GO term: endonucleolytic cleavage to generate mature 5'-end of SSU-rRNA from (SSU-rRNA, 5.8S rRNA, LSU-rRNA)
Endonucleolytic cleavage between the 5'-External Transcribed Spacer (5'-ETS) and the 5' end of the SSU-rRNA of a tricistronic rRNA transcript that contains the Small Subunit (SSU) rRNA, the 5.8S rRNA, and the Large Subunit (LSU) rRNA in that order from 5' to 3' along the primary transcript, to produce the mature end of the SSU-rRNA.
Identifier: GO:0000472
Parent terms: is a endonucleolytic cleavage of tricistronic rRNA transcript (SSU-rRNA, 5.8S rRNA, LSU-rRNA); is a rRNA 5'-end processing; part of maturation of SSU-rRNA from tricistronic rRNA transcript (SSU-rRNA, 5.8S rRNA, LSU-rRNA)
